Organism: Homo sapiens
Source: Enrichr library Orphanet Augmented 2021
Set type: genes associated with a disease
Resource: http://www.orphadata.org/

Genes (101):
- G3BP1 (G3BP stress granule assembly factor 1)
- FH (fumarate hydratase)
- GCSH (glycine cleavage system protein H)
- DDX1 (DEAD-box helicase 1)
- DLD (dihydrolipoamide dehydrogenase)
- TSR1 (TSR1 ribosome maturation factor)
- CCT3 (chaperonin containing TCP1 subunit 3)
- MRPL3 (mitochondrial ribosomal protein L3)
- COQ3 (coenzyme Q3, methyltransferase)
- ZW10 (zw10 kinetochore protein)
- LARS2 (leucyl-tRNA synthetase 2, mitochondrial)
- IPO5 (importin 5)
- CDC23 (cell division cycle 23)
- GFM2 (GTP dependent ribosome recycling factor mitochondrial GFM2)
- DCUN1D5 (defective in cullin neddylation 1 domain containing 5)
- GEMIN5 (gem nuclear organelle associated protein 5)
- CSE1L (chromosome segregation 1 like)
- RARS1 (arginyl-tRNA synthetase 1)
- INTS13 (integrator complex subunit 13)
- GOT2 (glutamic-oxaloacetic transaminase 2)
- MIPEP (mitochondrial intermediate peptidase)
- RRM1 (ribonucleotide reductase catalytic subunit M1)
- C1QBP (complement C1q binding protein)
- CCT5 (chaperonin containing TCP1 subunit 5)
- PSMD14 (proteasome 26S subunit, non-ATPase 14)
- VDAC1 (voltage dependent anion channel 1)
- CCT2 (chaperonin containing TCP1 subunit 2)
- IPO7 (importin 7)
- TSLIG3A (tRNA splicing ligase complex subunit 3A)
- DSCC1 (DNA replication and sister chromatid cohesion 1)
- PA2G4 (proliferation-associated 2G4)
- MTREX (Mtr4 exosome RNA helicase)
- MRPL19 (mitochondrial ribosomal protein L19)
- TCP1 (t-complex 1)
- GART (phosphoribosylglycinamide formyltransferase, phosphoribosylglycinamide synthetase, phosphoribosylaminoimidazole synthetase)
- EIF2S1 (eukaryotic translation initiation factor 2 subunit alpha)
- CAPRIN1 (cell cycle associated protein 1)
- TARS1 (threonyl-tRNA synthetase 1)
- GFM1 (G elongation factor mitochondrial 1)
- MTCH2 (mitochondrial carrier 2)
- MRPL15 (mitochondrial ribosomal protein L15)
- NDC1 (NDC1 transmembrane nucleoporin)
- DARS2 (aspartyl-tRNA synthetase 2, mitochondrial)
- RAN (RAN, member RAS oncogene family)
- VDAC2 (voltage dependent anion channel 2)
- HSP90AB1 (heat shock protein 90 alpha family class B member 1)
- METAP2 (methionyl aminopeptidase 2)
- HSPA9 (heat shock protein family A (Hsp70) member 9)
- DLAT (dihydrolipoamide S-acetyltransferase)
- CKAP5 (cytoskeleton associated protein 5)
- SSRP1 (structure specific recognition protein 1)
- MRPL35 (mitochondrial ribosomal protein L35)
- NPM1 (nucleophosmin 1)
- MRPS27 (mitochondrial ribosomal protein S27)
- ATP5F1B (ATP synthase F1 subunit beta)
- MTX2 (metaxin 2)
- PAIP1 (poly(A) binding protein interacting protein 1)
- IARS1 (isoleucyl-tRNA synthetase 1)
- PSMD1 (proteasome 26S subunit, non-ATPase 1)
- PUS7 (pseudouridine synthase 7)
- SUCLA2 (succinate-CoA ligase ADP-forming subunit beta)
- LARP4 (La ribonucleoprotein 4)
- HSPD1 (heat shock protein family D (Hsp60) member 1)
- SERBP1 (SERPINE1 mRNA binding protein 1)
- TOMM70 (translocase of outer mitochondrial membrane 70)
- TRUB1 (TruB pseudouridine synthase family member 1)
- CCT4 (chaperonin containing TCP1 subunit 4)
- NUP205 (nucleoporin 205)
- FARSB (phenylalanyl-tRNA synthetase subunit beta)
- EPRS1 (glutamyl-prolyl-tRNA synthetase 1)
- ABCE1 (ATP binding cassette subfamily E member 1)
- PDHA1 (pyruvate dehydrogenase E1 subunit alpha 1)
- OLA1 (Obg like ATPase 1)
- LARS1 (leucyl-tRNA synthetase 1)
- RTN4IP1 (reticulon 4 interacting protein 1)
- MRPS35 (mitochondrial ribosomal protein S35)
- API5 (apoptosis inhibitor 5)
- IMMT (inner membrane mitochondrial protein)
- CCT8 (chaperonin containing TCP1 subunit 8)
- PDHX (pyruvate dehydrogenase complex component X)
- MTIF2 (mitochondrial translational initiation factor 2)
- MRPS9 (mitochondrial ribosomal protein S9)
- IDE (insulin degrading enzyme)
- CSNK2A1 (casein kinase 2 alpha 1)
- NARS1 (asparaginyl-tRNA synthetase 1)
- PRDX3 (peroxiredoxin 3)
- IARS2 (isoleucyl-tRNA synthetase 2, mitochondrial)
- MRPL39 (mitochondrial ribosomal protein L39)
- LIN9 (lin-9 DREAM MuvB core complex component)
- NARS2 (asparaginyl-tRNA synthetase 2, mitochondrial)
- TBCE (tubulin folding cofactor E)
- CANX (calnexin)
- PRMT5 (protein arginine methyltransferase 5)
- AFG3L2 (AFG3 like matrix AAA peptidase subunit 2)
- LRPPRC (leucine rich pentatricopeptide repeat containing)
- CCT6A (chaperonin containing TCP1 subunit 6A)
- CHCHD3 (coiled-coil-helix-coiled-coil-helix domain containing 3)
- NUDCD1 (NudC domain containing 1)
- PPIL1 (peptidylprolyl isomerase like 1)
- RPF2 (ribosome production factor 2 homolog)
- GLO1 (glyoxalase I)

Gene list: Pyruvate dehydrogenase E2 deficiency ORPHA:79244
